Organism: Homo sapiens
Source: DisGeNET, all sources
Class: Disease or Syndrome

Score 0.3 or more (2):
- SKI (SKI proto-oncogene)
- FBN1 (fibrillin 1)

Score 0.1 to 0.3 (3):
- DGCR (DiGeorge syndrome chromosome region)
- TBX1 (T-box transcription factor 1)
- KIFBP (kinesin family binding protein)

Score below 0.1, mostly text-mined (56):
HIRA, COMT, CHD7, DGCR6, DGCR8, DGS2, DGCR2, CRKL, HTC2, PRODH, SLC25A1, TBX5, TGFBR2, UFD1, ZNF74, CDC45, ARSA, BMP4, CD27, CHRNA7, MAP3K8, CTNNB1, EDN1, ELN, EYA1,
GATA3, IL2, LAMC1, SMAD2, SMAD4, MMP9, SEPTIN5, RAC2, RANBP1, RPS6KB2, SLC7A4, SULT1E1, TBX3, TGFBR1, ZAP70, FOXN1, APOL1, CELF2, SETBP1, DGCR5, TCL6, NAAA, CECR2, GNB1L, PRDM9,
CPO, NKX2-6, MIR132, MIR185, SCZD12, CECR7

Disease: Shprintzen-Goldberg syndrome
UMLS: C1321551
